Organism: Homo sapiens
Source: ChEA3, ARCHS4 co-expression library
Content: the 300 genes whose expression follows the factor's most closely across public RNA-seq samples

Co-expressed genes (300):
TMEM259, PPP6R1, GRK2, CLASRP, CSK, ARHGEF1, DCAF15, LENG8, TYK2, SNRNP70, CSNK1G2, SF1, ARHGAP4, FBRS, RAVER1, XAB2, SF3A2, SLC25A6, ANAPC2, RAB35, U2AF2, OGFR, PKN1, CARMIL2, ACIN1,
SH2B2, CPSF1, SUN2, REXO1, SRRT, DNM2, NOP53, CPSF7, EML3, ZMIZ2, CORO1A, TRABD, PPP1R12C, ARHGAP45, SART1, SIPA1, SH3BP1, DENND4B, PPP1R9B, LIMD2, GRK6, TELO2, CLCN7, STAT6, LRCH4,
NUP210, NDOR1, ATP13A1, LMF2, RHOT2, GIGYF1, PARP10, GAK, KCNAB2, TMC6, UBTF, HDAC10, SYMPK, PTPN6, MYO9B, DPP7, PES1, INO80E, UPF1, PFKL, RASAL3, SHKBP1, CAPN15, CIC, ARAP1,
POLD1, ABHD17A, SBNO2, PNPLA6, TLE5, FMNL1, ARHGDIA, POLRMT, OR51Q1, MOGS, CYBA, FUS, ATXN7L3, PRKCSH, ZNF865, NBEAL2, KMT2B, ABCA7, PITPNM1, TNFRSF14, ARHGEF2, GMIP, TCIRG1, RNF44, ARHGAP30,
RAC2, RALY, ARFGAP1, GNAI2, CHERP, HLA-A, ZBTB7B, SZRD1, MED25, CCAR2, NEURL4, WAS, DUS1L, TMC8, SBF1, MLLT6, PCNX3, MYO1G, SLC75A1, DDX54, DAZAP1, KLF13, ATP2A3, ZNF598, ACAP1,
INTS1, FAM193B, RASGRP2, PTK2B, NELFB, USP19, TUBGCP6, SF3A1, GNB2, MAP3K11, VPS51, RPS6KA1, RTEL1, SETD1A, TBC1D10C, SMG5, CRTC2, HCLS1, EEF1D, EFHD2, LSP1, CYTH1, CCDC88B, RPL28, PRRC2A,
UNC13D, CTDP1, EGLN2, FAM78A, SASH3, GTPBP6, DGKZ, TRIM28, RBM42, MIB2, TEPSIN, WDR6, SDF4, TACC3, PBX2, AKNA, ENGASE, EHBP1L1, ATXN2L, EIF3G, TAF1C, CHMP1A, HDAC7, RNF167, KLF16,
MAPK8IP3, CD37, RARA, BAG6, ZNF646, MTA2, INPPL1, ARHGEF18, SKIC2, MINK1, BTBD2, PIK3CD, DEF6, GPSM3, FBRSL1, ELF4, S1PR4, PSMD3, RIN3, DOK3, CHTF18, LDB1, SEPTIN9, PRPF19, RAB5C,
LAPTM5, HNRNPUL1, GRAP, HNRNPL, NADK, APH1A, UBALD1, PRR12, CLUH, NFKB2, STK11, MTA1, MED15, MYBBP1A, SRRM2, IL16, ILF3, NOP9, AKAP17A, HLA-B, PGGHG, WASH2P, RBM14, WDR81, TAOK2,
MKNK2, PRKD2, SAFB, PCBP1, PARVG, ERF, LGALS9, CABP1, MCM5, STK10, RAPGEF1, MAN2B1, NUCB1, WDTC1, RGS14, TRMT1, RPL8, CARD11, GSDMD, MAN2C1, ICAM3, SH3BP5L, ZAP70, DENND1C, MAZ,
SLC38A10, DBNL, FLOT2, RNF31, VASP, IMPDH1, PHRF1, AP5Z1, BAK1, STXBP2, SCAF1, TGFB1, RPL29, PPP1R18, NCLN, REPIN1, CTDSP1, JADE2, INTS11, TTC7A, USP20, FGD3, RAB11B, CDC37, EDC4,
MOB3A, KDM5C, DHX34, HCFC1, PPP6R2, VARS1, EWSR1, RNF40, MARK2, DHX37, TAP1, GLYR1, E2F4, DHX38, IRF2BP1, PLCB2, AKAP8L, NAPA, HSF1, FBXW5, CMTR1, SAP25, MFNG, TATDN2, CTDNEP1

Transcription factor: CXXC1 (CXXC finger protein 1)
